Organism: Homo sapiens
Source: Harmonizome dataset CCLE Cell Line Gene Expression Profiles
Set type: cell line
Association: gene-cell line associations by differential expression of gene across cell lines
Measurement: gene expression by microarray

High expression (332):
CFB, PRKDC, PCMTD1, IMPA1, MTMR11, RB1CC1, ZFAND1, SRI, SPIDR, TAPBP, PARP12, ASPH, TMEM68, ECE1, CSPP1, AMZ1, PAEP, EDA2R, YIPF6, H6PD, MMGT1, TLR6, AWAT1, UBD, SNX16,
ZNF449, VCAM1, ZDHHC9, TAS2R4, USP45, IGDCC4, VNN1, TAS2R5, CRTAM, KLRC3, TASOR, TNFRSF4, WASHC5, VMA21, MIGA1, RRS1, ZBTB10, PAPLN, ATP1A2, DNAH5, RHBDF2, UBE2W, RNF139, CEBPD, ZNHIT6,
MTHFSD, RAB2A, CD99L2, IDH3G, MRPS28, UTP14A, DDX60, IRAK2, RBMX2, C8orf44, SLC30A7, LIPG, PARP14, SDR16C5, LOC100132891, ARFGEF1, LBP, FGD6, NDUFB9, NLRP1, METTL8, TPCN1, COLGALT1, PLAG1, RRP12,
NSMCE2, FBXL13, ABCA3, GABRE, SLC28A2, TYW2, DTX3L, LOC388692, CYP27C1, UCN, ADGRG6, SLC1A7, OBP2A, CST4, MECP2, SQLE, SERPINB4, LOC100131564, LOC100130691, TMEM65, ADAT2, ZCCHC4, TAPBPL, MSR1, LTBR,
ANTXR2, ZNF75D, MYBBP1A, ARHGEF2, CLSTN3, PLSCR2, NOTCH2, DNAJC16, TGS1, HPRT1, ECPAS, RAP2C, IDS, CEPT1, BTBD8, OCRL, MTSS1, LRRN1, BBX, SLC6A12, ULK1, LIAS, NUDT16L2P, RNF207, CCL5,
TMEM33, SZT2, UBXN2B, BCAP31, TNFSF11, CNTN3, DKC1, FAM50A, CHURC1, PIEZO1, PEX2, FHAD1, IFI44L, TRPC1, TMEM187, PODXL, LETMD1, CCDC102B, NFXL1, ZSCAN23, ATP6V1H, MALAT1, SLC9A6, RRAD, ISM1,
TSEN2, CAMLG, TRMT13, MTHFD1L, ERVW-1, TLR1, SPRY3, SLC50A1, CHCHD7, CDK10, LSAMP-AS1, SNCG, EEF1A1, KLRC4, COPS5, CST1, ZNF783, RTL8A, YTHDF3, CERS2, DVL1, PDAP1, DNAJB12, LINC00173, SCAMP3,
PTDSS2, SOD2, BIRC7, SNHG32, SEC63, ARMC1, HELZ2, TXNIP, SLC44A5, SUSD5, CC2D2A, SHISA5, ACSS3, ICAM1, OR51B2, IL15RA, IFIT5, HNF4G, TMX3, CHD4, AGRN, EIF3A, ZC3HAV1, TES, MBP,
IGF2R, RIOX2, ZFAS1, MGAT4B, NCSTN, TTC17, LPP, HDLBP, ECSCR, CHD7, NCOA2, HBE1, NAA25, CPD, HYAL4, NFKB2, XAF1, BMPR1B, WDR19, ATP11C, L1CAM, ZC2HC1A, XIRP2, IFIT2, SLC4A7,
TNFRSF9, DNASE1L1, GBP2, KCNK17, IFRD1, EMC1, ITPRIPL2, MAGEB6, CCL8, ITGAV, SDCBP, HPS3, OR51B6, SLC39A10, CRELD1, PAPPA2, LMAN1, MSC, LOC100130111, BTAF1, CDKN2B, SERPINB3, SLC16A1, POLR1HASP, LYPLA1,
SLC38A9, PLXND1, ARHGAP26, TRPM6, POLR3A, COL23A1, KLHDC7B, TMEM150A, RICTOR, SLC2A13, FLJ31104, NMD3, MGC27345, BTNL8, ERRFI1, LOC100506548, CFAP69, PNRC1, KHDC4, PON2, MKLN1, TRMT11, PAG1, CCNL2, YBX3,
RHBDD1, ABCB7, IGFBP1, PTP4A2, SCARB1, SLMAP, EIF4G3, EGOT, CHM, POT1, HSD11B1, SMG5, NMNAT1, PARP9, COL24A1, PDIA5, LINC00294, GRPEL2, MRPL13, HELB, METTL25B, BSG, GBP5, CEP83, TFF2,
ATF6B, TRPA1, DEFB124, PYROXD1, SPX, CH25H, ANO9, UBL4A, TRIB1, DUSP5, BLID, TMCO6, TNFRSF1A, GNL3, EOLA2, MDK, MNT, GFPT2, MIA2, IL31RA, FOXJ3, TMEM168, AGPAT4, ORM2, TAF12,
NAGS, FLNA, MCHR1, CD109, TMEM106B, CARS1, STEAP2

Low expression (610):
USF2, TNMD, LCE3D, KCNE2, ADRA1B, PCSK4, CRHR1, SLC25A30, PTGDR, CELF6, CD83, IL25, HROB, FAM238C, CCDC185, TNFRSF13C, ATCAY, INAFM1, TSKS, KSR2, DRD2, FLT3LG, ABCA17P, CHRD, SHISA3,
CHAF1B, NENF, CALML3, CRH, OMP, HINT2, WDR24, SCUBE2, SNRPD3, CABLES2, FAM222A, GPR162, RADIL, RGS6, MRPS14, SUSD2, EMC4, ANGPTL7, NKD1, CDKL5, FAM13C, ALDH9A1, C1QTNF2, LINC02878, FLJ32154,
PAQR4, ZNF503, BORCS8, CFAP20, SEBOX, C20orf144, PSPN, SLC26A1, TUBA8, H2AX, MAP4K2, UFD1, CYP4F22, CDHR1, H4C2, IGFLR1, ARMC5, TUBB1, KDM8, SEPHS2, NDUFC1, CLDN5, EPOR, CLRN1, KRT10,
SACK1E, KCNN3, TLE5, STUM, BAD, LOC100294362, ZNF334, TPD52L3, TK1, ELAVL4, HDAC10, HIGD1B, PPP1R3F, NDUFA6, TRBV10-2, H2BC6, SIRT2, FBLL1, ZNF189, HPCA, KCP, SACK1C, ZNF821, FGF17, ANKRD54,
ZNF580, IL24, TTC41P, CENPM, PRADC1, ARHGEF15, ANKRD55, SRP14, PGBD2, SNX1, SNHG15, SCAND1, DNAH17, NDUFAF8, HAPLN2, SIGLEC9, INPP5J, TPPP2, PP2D1, GLOD5, BMP15, MYOZ1, LSM1, LOC255654, PLA2G12B,
H2BC9, IQCF6, KLHL22, TMEM277P, TRIM17, ALAS2, NKPD1, PAGR1, COPS9, THAP7, FKBP3, ACSBG1, MAP2K6, ZFP41, LINC00184, DBH, MELTF-AS1, ALPI, FBXL19-AS1, FOXD2, IGHV3-73, RETN, FBXO44, KRT72, CACNA1C,
CARMIL3, LOC284661, KIF19, SKA2, COX6A2, RHOBTB2, EME1, SCARF2, POLR3H, C21orf58, GNAT1, LTK, CENPO, MYL2, SAE1, SPTBN4, ADCY8, RECQL4, BRME1, USB1, SLIT1, TOGARAM2, AMPD1, HRK, MDFI,
FLNB-AS1, IGHV2-5, PLPP7, SERPINB12, CCL22, SLC25A51, SLC23A3, H1-2, MRPS11, CST9, SKA3, CFAP100, KCNG2, KPLCE, DLG4, LINC00051, HOATZ, DDX53, NFATC4, INSYN1, PLPPR3, SPMIP2, CABIN1, TTC36, TUB,
KNSTRN, CFAP206, IMPG2, EPHA10, ADGRA1, JMJD8, KLK14, OST4, NUDT1, LINC00320, RABL6, ZNF446, ITGAE, BEND7, HCST, LOC284648, GAL3ST3, CENPN, GTF2A2, BIRC5, CACNA1G, HOXB1, ELOVL3, SYT5, PGM5,
MYL11, DBF4B, PIGQ, SLC16A8, FGF18, HEXIM1, SLFNL1, RGS19, PIANP, ZFP42, ZNF521, APOA5, OR7C1, POP4, TAC4, SNRNP25, TM6SF2, ANAPC15, RAD51, SLITRK2, TYMSOS, RIPOR3, MPP2, KANK3, SH2D1A,
TONSL, GLYATL2, LIMK2, VDAC3, ADAMTS14, POU2F2, HADH, PADI2, EVI5L, PRKG1, KIF22, CTLA4, CDCA5, RNF170, ZNF594, FOXM1, OR1A2, CLCNKB, PDC, ADGRG5, CASKIN2, TMC1, DUSP15, SERPINC1, OIP5,
RAB3A, C20orf202, ALX4, GK2, NUDT16L1, VPREB3, GUCA2B, SASH3, MYOZ3, NPR2, CCNB2, RAD51C, LOC100128840, NKX3-1, FAM120AOS, LIM2, RMI2, SMTN, FANCE, CT62, HSF2BP, CYB5R5, SNCB, REXO6P, CD19,
CDCA2, STMN1, MRPL40, C1QA, PCNA, MYH6, NANOS2, MMP11, IL11RA, DUSP18, CYS1, IFT27, ZDHHC22, RPL3L, HOXA6, PRPSAP1, CDC45, DSCAML1, GIMAP7, PRSS33, SLC52A1, PRKAR1B, GNRH2, WDR83, ZNF184,
SLX9, HOXD9, C19orf47, KLF8, POC1A, GTSE1, MFAP1, NLRP10, RRP36, ZNF503-AS2, ZBTB32, BFSP2, BCL7C, C19orf53, SPATA31H1, ZNF174, DMRTA2, GLRA2, CPNE9, ATF5, ADCK2, HEXIM2, POLA2, SPEF2, HDGFL2,
GCKR, POLR2F, SPATC1, ARHGDIG, NEDD8, C8orf74, SEC61B, HAAO, COMMD4, EPCIP, NSL1, PRKACA, TTTY5, NTAN1, UQCC3, ACADL, SHMT1, PAX8, MDGA2, SGCD, MRPL55, HS6ST3, GSK3A, DYNC2I2, SDHAF2,
CRYBB2, FUT3, TMIGD2, DLL4, ZNF576, NPAS1, PGP, SRP68, SIVA1, NELL2, CCSAP, HIRIP3, DENND1C, CTSW, SLC11A1, TOMM6, SLAMF7, FAM209B, ALDH16A1, FNDC4, KCNN1, ZMYND10, COMMD7, PACSIN1, H2AC17,
GJA3, ACTL7B, ARHGAP33, RPS19BP1, ATMIN, MPC2, KRTAP1-1, CALML5, LOC100130705, SPRN, SDS, SAMM50, SLC25A42, TP53I3, GATA5, B3GNT8, ERCC1, S1PR3, PDK2, GRK6, MYBL2, ASXL3, OSR1, ISCA2, HAUS8,
NRIP2, ESS2, CCNA2, SEPTIN12, CDRT15L2, HPX, TIMM29, UQCR10, SHROOM4, CRYGA, ZNF219, CENPA, POLDIP3, MEA1, COLQ, ZFY-AS1, CNP, PIAS1, LYNX1, SRP19, CHEK1, CHD5, MPZ, ING2, LOC100505932,
SEPTIN6, ZNF410, POU2AF3, H1-8, NCAPH2, LOC100129361, SH2D6, TAS1R1, LOC100133461, LRRC58, EPHB1, DHRS13, SPAG5, TPMT, GPR55, MDGA1, CDC42BPG, CRYBA1, PHYHIPL, LKAAEAR1, MED31, GLI1, CDKN3, NCAPH, H1-5,
SVOPL, SNTA1, LIN7B, CCR10, PTCH2, FH, EGR4, GINS2, LRRC45, PCLAF, OR51E2, HOXC5, HOGA1, COMMD5, NDUFA8, KIAA0319, MYPOP, CASP3, SKIDA1, RMI1, COX6B1, KLKB1, LRRC7, TUBA3C, HOXC13,
DRC2, SMIM11, ACTL8, FANCI, CHRNE, SUGT1P1, NDOR1, ADAMTSL2, RAVER2, LINC02901, SIGLEC10, H3C2, NUSAP1, APC2, LPO, MFAP4, AVP, RTN4RL2, UNC119, CSH2, MMP24, SMO, DRC7, CACNG1, ROPN1L,
PILRA, BRICD5, ZNF707, ABCC13, DCTN3, ZNF668, KIF14, CCNB1, NRM, NECTIN1, MELK, NKX2-5, PSMD8, PCBP3, LOC730098, CHST14, SLC34A1, RAB8A, METTL21A, LOC100507419, CCDC121, GEMIN7, TXNDC2, LOC151174, SSNA1,
LOC100505710, BOD1L2, ESCO2, NLRP13, LOC648691, ISM2, LINC00092, XDH, PCYT2, ZCCHC13, POLR2G, CDK2AP1, CACNG2, SP2, SOX3, MGC16025, CMC2, LOC100506858, FLYWCH2, ODAD2, ZNF618, LRFN1, TEX30, CALM3, LOC100507506,
PEX39, CAMKV, PKMYT1, TTI2, TEKTL1, FCMR, FARS2, MBOAT1, C15orf62, OR10H2, GMNN, CA14, CACNG7, ZFP57, CD79B, ZNF358, C6, INHA, LRMDA, ZFTRAF1, TAC3, CRNN, LRR1, ZNF319, STIL,
AQP9, SLC22A7, SLC5A10, ABHD12B, E2F8, TICRR, KCNK7, MAPKBP1, CPLX2, ALLC

Set: BHT101
